adult integumentary system
Drosophila melanogaster, FlyEnrichr library Anatomy GeneRIF Predicted zscore

Set type: genes predicted for the term from their co-expression with genes already linked to it

Genes (14):
ci, Cirl, drl, ds, ed, en, hh, Inx2, Inx3, kkv, N, shg, wg, Wnt5
